# FOXP2 (part 2 of 4)

Organism: Homo sapiens
Source: Harmonizome dataset ENCODE Transcription Factor Targets
Set type: transcription factor
Association: target gene-transcription factor associations by binding of transcription factor near transcription start site of gene
Measurement: transcription factor DNA-binding by ChIP-seq

forkhead box P2. This gene encodes a member of the forkhead/winged-helix (FOX) family of transcription factors. It is expressed in fetal and adult brain as well as in several other organs such as the lung and gut. The protein product contains a FOX DNA-binding domain and a large polyglutamine tract and is an evolutionarily conserved transcription factor, which may bind directly to approximately 300 to 400 gene promoters in the human genome to regulate the expression of a variety of genes. This gene is required for proper development of speech and language regions of the brain during embryogenesis, and may be involved in a variety of biological pathways and cascades that may ultimately influence language development. Mutations in this gene cause speech-language disorder 1 (SPCH1), also known as autosomal dominant speech and language disorder with orofacial dyspraxia. Multiple alternative transcripts encoding different isoforms have been identified in this gene.[provided by RefSeq, Feb 2010] (NCBI Entrez Gene Database, 93986)

Genes, continued:
RYK, PSMD1, ROPN1L, LDAH, SEC23IP, STARD3NL, FBXL12, GPRC5C, GLRA1, SLIRP-OT1, SMYD5, MIR3177, VGLL4, IL4I1, CYP2R1, PTPN6, WDR45B, CTTN, ITPRIPL2, ABTB1, RPS6KA4, MIR4651, DOT1L, MAP4K3, RPL38,
PPP1CA, SLC29A2, TMEM131L, HEXIM2, GRM7, SF3B5, PLD1, CHKB-CPT1B, UTS2, FCHO2, MCAT, ABCA3, TECPR1, SEMA6C, THSD1P1, HM13, ELL, SH3GLB1, EEF1A1, LIAS, ADNP, DENND6A, TMEM107, HS6ST1, MTRNR2L1,
DTWD2, NCAPG2, ARHGAP45, SAYSD1, TMEM192, CEBPZ, SDF2L1, PLAGL2, RABL2B, STEAP1, COPS7A, DGAT1, TAB3, SURF4, OARD1, KCNH6, LHFPL6, PAK4, EBPL, PRICKLE3, WDR31, SHB, SLC44A3, ARHGAP24, EP400,
OSGEP, ANKRD39, RUMY1, LSM1, CDRT4, CTNNAL1, UBL5, PLK3, RAD54L, PDSS1, VAX2, MYO9B, SNAPC5, MCRIP1, FOXO1, IRGQ, PVR, CDKN3, ASPSCR1, TOMM5, EPN1, CCDC43, ATXN2, TMEM183BP, GSTP1,
BROX, MIR3652, LMO2, RABEP1, NUDT8, MRPL44, MYLIP, ZNF25, SGK3, ARSK, WASH3P, DNAJC16, CARMIL1, GMPR2, BANP, HMGA2, ASPHD1, LPCAT4, ESRP2, NDUFAF6, PCDH12, HMGA1, PPP1R7, YAE1, CDC45,
NPTN, FNTB, HCFC2, CENPL, ARMCX6, RPF2, APOOL, SCAF8, NOP14-AS1, ELP3, TBC1D9B, NDUFAF5, APOBEC3F, XAB2, FBXO10, TFAP4, FKBP1A, ACVR2A, AMOTL2, DHCR24, RREB1, ELOB, FAM171B, MIR589, NPHP3-ACAD11,
RNF138, STAT5B, WNT5A, AP2S1, MEA1, XKR4, AASDH, EEIG1, ANXA2R, RASSF8, EFTUD2, MRE11, BEX3, H1-10, DIP2A, LGR4, TIGD2, TBC1D10B, LCTL, C1orf115, CDH5, ZBTB7A, MTRNR2L6, NHSL1-AS1, SLC38A9,
MIR3648-1, TRIM37, PIERCE1, SHBG, EML4, GGTLC2, ZKSCAN8, FBF1, SH3KBP1, SLC29A3, PPP2CB, MAP3K1, HIKESHI, CPT1A, AKAP13, THOC3, CALCOCO2, PPIE, SPRY1, CCDC137, PEDS1-UBE2V1, SFI1, CXCL2, SCP2, POLR3D,
GNG7, LNX2, NPC1, DZANK1, DEPDC5, BLOC1S4, POC1A, F11R, UBE3C, CAPN10, TCAF1, METTL22, ABHD17B, CD40, FLJ36000, HSCB, GDF15, NXF1, CRAT, LSM14A, CCDC107, UNC93B1, MUTYH, IRAK2, ANKRD44,
LNPEP, WASL, TSHZ1, CLSTN1, DNAJC9-AS1, HBQ1, STRAP, RAI1, KCTD17, LOC100505478, PRPF38B, RMI1, ATP6V0A2, PLD6, FANCB, NLN, VCP, ACTR1B, GNA13, GATAD2B, ADPRM, MORF4L2, METTL13, NCKIPSD, PGRMC2,
PPM1E, ZNF251, NDUFB2, DDAH2, CCDC106, CREB3L4, RRN3, AARSD1, SCO2, NT5DC2, FAAP24, PNO1, HSBP1L1, MAGOH, HOXB5, LMNB1, WDHD1, SOCS5, ATF4, BICDL1, TEX22, PDHB, VMA22, PRR19, SAT1,
GRSF1, NECTIN1, KARS1, RUSF1, SEMA7A, NTAQ1, SRSF3, CD68, PWP1, MGAT5B, NIPBL, OIP5-AS1, USP4, MYC, PPIG, NPLOC4, LATS2, HDAC2, LMX1B, ITPR1, LRRC75B, CADM1, VPS13B, KLHL17, TMTC2,
CIMAP3, BAG3, BIK, NHLRC4, RAD52, DPY19L3, P2RX4, BFAR, MIR2276, INTS13, PREP, LOXL2, DESI1, RELT, NEIL3, CSE1L, PPME1, ACADS, CYP46A1, CACNA1G, PHF8, ATMIN, GLCE, NIPA2, PPP1R27,
ANKRD63, RFC5, RASSF3, RCCD1, RBM12B-AS1, CENPM, ACIN1, PRICKLE4, NELFA, LIX1L, RPP25L, QSOX1, RAB35, LOC100130950, NDRG3, GGN, CAMSAP2, PIGW, MIR4767, STK11, CMKLR2, ETS1, SP3, IDS, RPL17-C18orf32,
PRPF4, GGNBP2, SLC39A1, METRNL, PTPN9, C3orf80, SETD3, EFCAB7, FANCG, LRFN4, CRISPLD1, ELSPBP1, RNF113A, TSC22D2, SZRD1, GPX1, HILPDA, PHRF1, SESTD1, AQP3, ENDOV, GNAQ, CAPN1, TMEM87B, ARMC1,
RBM15B, SNORD88C, UBFD1, PSAP, PRKRA, SEC23A, POLR1C, TCP11L1, ZNF557, GUSBP11, RNU6ATAC, UNK, SNORD37, RICTOR, DNAJC19, PRR13, LPP, YIF1A, RAVER1, TBC1D22B, MBD6, WSCD1, MEF2D, USP31, TRPV3,
MGA, MAPKBP1, NFKBID, MTHFD2L, MIR614, DPAGT1, RPP14, INKA1, POGZ, ABHD6, HSD17B14, TMEM184C, ARID3A, PPDPF, ITFG1, SMG7, BATF3, MVB12A, SNHG29, NDUFV3, NCOA5, NFE2L3, ANKHD1, BID, FAM168B,
TRUB1, FGF18, FER, PDZD7, ADAMTS15, ALG13, ACTR10, BUD13, FBXL3, QRICH1, VSIG10L, SRSF1, NOP58, RPS5, ECHS1, MIR1245A, HIC1, KIF21A, ZNF358, ZC3HC1, SNORD110, TRAPPC13, PTPN23, ATF7, SLEAR,
SPEF1, TMEM43, EMD, WRN, FAM110A, NOP2, H3C10, TMEM116, MRPL19, TASOR2, SERAC1, PAPSS2, MAGIX, PDXDC2P-NPIPB14P, ZNF487, LINC00474, CCDC85C, TSPYL2, ZBTB35, NAA80, IRAK1BP1, TMEM168, CYB561D2, UTP14A, ALG3,
MKRN1, NUBP1, ADAMTS10, PARM1, CCDC144CP, ATXN7, KREMEN2, RMND5A, WDR81, AP4B1, FAM219A, SLC35E2B, CC2D1A, TMEM164, NHS, ECSIT, SYS1, FAM171A1, TBC1D13, SLC15A4, KIF26B, ACYP1, PITPNA, RABL3, PRMT5,
TLN1, MDH1, DUSP1, PPP4R1, CRIP2, RHOH, ZC3H8, SEC11A, GALK2, ARSB, MKKS, ERH, LRRC71, TEAD1, RAB3GAP1, ZIC1, CCDC8, ACBD4, CTBP1-DT, TTF1, C2orf69, ILKAP, SLC25A36, CSDE1, NEK1,
IDH2, MYPOP, TFPT, ALKBH3, SLC35A4, MYO5A, FLRT1, CLMP, WDR37, COPS7B, EFHD2, REEP3, PPCDC, RNF121, FAM161A, GRWD1, EXOG, DIPK1A, VPS26C, HDDC3, CENPS-CORT, ZFY, LOC93622, IRF2BPL, HAT1,
CDK10, DNAJB11, RDX, CSMD3, APTX, PART1, KLF4, APOL2, BMI1, LPCAT1, TXN2, DNAJC2, KIF5B, TRNP1, CLNS1A, POLE, RCAN3AS, TRIAP1, C8orf82, DET1, PLXNB3, TEX14, RAB21, TOR1A, PPARGC1B,
ULBP2, CATSPERE, WDSUB1, KIF1C, CDIP1, CEP85, TREX1, WDR44, MEIS1, HAX1, TM2D3, UBALD1, STX5, DDX50, WNK1, ALDH5A1, DCTN1, YIF1B, TMED5, MPI, LOC728392, MIR3913-1, BTBD6, PEBP1, TLE2,
BRD10, UAP1L1, BRAF, SLBP, GTF2H2B, CLASP1, RPL26L1, ATP5IF1, ROBO2, HECTD3, UCKL1, HINFP, TCP1, MDM4, TMEM217, BTF3, NUDT22, CTNNA2, LOC100335030, CDIPT, TXLNA, DENR, CFD, MED29, IREB2,
PRSS12, SEC11C, CNRIP1, P4HB, WASHC2C, SGSM2, ATL2, TYW5, SLC25A20, CPEB2, TMEM121, DDX31, PGRMC1, MCTS2, CACNG3, WLS, ELP6, PINX1, MTREX, MAP3K7, SYNE2, EEF2KMT, TRAM2, PCMT1, LTO1,
GOLPH3, SEC13, LINC00240, PPP1R14C, ZNF229, HCST, ADAMTS19, ACSS2, LRRCC1, RPLP1, COX18, ZNF280B, KLHDC3, STAM2, MIR3199-1, TAB2, PDE3B, FOSL1, SEPTIN9, EYA3, TFEB, RAMAC, ELP1, CORO2B, LOC220729,
CBL, CIRBP, ZFP37, FAM216A, MAML2, TRIM2, GLTPD2, ZNF280C, SUPT3H, PC, GLT8D1, CZIB, DCAF7, SLC25A24, TOMM70, SLC52A2, ZMYND12, POU4F1, DDX59, NIBAN1, IGF1R, FAM167B, EID2, AMER2, MTHFD1L,
CHST13, MCOLN1, CFAP251, CCP110, CNOT11, CLPTM1, GTF2F1, CHN1, H4C11, MUL1, TIMM10, BACE1, NEFM, HES3, CYTH1, SDF2, SYNGAP1, RPS19BP1, MIR760, MYL12A, BRAP, NARS1, LINC01600, UBA52, LRRC27,
TRAP1, POU2F2, RBM7, SNORD25, SMCHD1, NXPE3, CCDC146, NIBAN3, CERCAM, APLP2, AP3D1, ARIH2, ZIC2, INPP5K, SPTLC1, ALDH7A1, KLF2, CSNK1G1, PI4KA, ATG10, SERPINF1, HYOU1, KRR1, DRC10, EXOSC3,
TEKT1, TRDMT1, DBF4, CAMSAP3, HACD3, C11ORF48, CRELD2, NUS1, WHRN, SGCB, DCDC1, EEIG2, OR1D5, C9orf50, NHLRC3, VWA8, DNAJC3, APOA1, LHFPL5, FAM86C2P, SDHAF2, SNORA84, B3GALNT2, BCS1L, ADAMTS3,
UGP2, BICD2, SLC30A7, PLTP, GIPC1, GK5, RRS1, MTA3, DLX1, DNASE2, BMP8A, BCKDHB, MTG1, GDPGP1, MCUB, MIR632, NEK4, PARP11, WBP2, PMAIP1, ATP5ME, ANKRD13B, MED16, FGFR3, TNPO1,
CDHR2, DHX34, ZNF425, TM9SF1, ATN1, VCF1, EWSR1, FAM47E, ABCA11P, C14orf119, CANX, IFT20, ZNG1C, MIR4453HG, KLHDC8B, NCBP3, BBLN, VMO1, ARHGEF2, UBR4, SNORD42B, RIDA, SLC48A1, SNX11, PRKAR2A,
CGREF1, NAB2, KLHL2, LUM, MIR1915HG, SNORA57, CDC50A, CKMT2, ZNF235, XPO4, SPPL2B, PALM2AKAP2, MYH10, GFRA1, AGTRAP, WBP4, MIR4479, GUSB, UCP2, OSBPL7, NFASC, MIR199B, USP14, PLPPR2, SLC17A5,
LOC100130451, MTFR1, XXYLT1, C16orf46, LNP1, NIPSNAP1, MIR214, TRAF4, DPP3, H2BC11, CCDC148, ATPSCKMT, CNIH1, LRRC49, NVL, ZFP91-CNTF, EPB41L2, UXS1, RPPH1, GMNN, CCDC42, SLC12A5, GINS1, NDUFA12, CHURC1-FNTB,
GTF3C6, ALKBH2, P2RY1, CYC1, CCDC136, RPLP2, PWP2, C19orf12, ZNF554, DSCC1, U2AF2, PIK3CA, PPP3CA, DNAJC5B, CFAP20, SUSD1, POLR2D, FAM151B, AHSA1, UTP6, SUN1, OAZ1, NAT9, MLC1, COL27A1,
CIRSR, SPA17, RTF1, BOLA1, STRA13, COQ10A, TBC1D32, DLX2, ACP3, PRCD, HSPA4, LOC100506207, RNF19A, NPHP3-AS1, SERPINH1, LOC100507346, DCAF10, FIS1, RPL34, FLT4, C19orf53, TUSC2, DLG4, SLC25A25, COL9A2,
PACSIN3, STAM, WWC2-AS2, GRPEL1, SYF2, CYBA, TSLIG3A, DENND4A, FAM184A, JAM3, TPD52L2, SNORD1A, CEP97, KCTD5, SIVA1, POLR3GL, KTN1-AS1, CD47, CLASRP, ADARB2-AS1, STN1, KIN, LPAR1, EIF2B3, GARRE1,
LOC100507634, SERGEF, MYCN, VAT1, RPLP0, SMG1, NR1D2, SLC25A51, TATDN3, BMP2K, PLSCR1, FARP1, FBXO38, ME2, MANBAL, PRDM1, PYCR2, LRIG1, RNF111, NUP98, AP4M1, KIF14, SRSF9, HAL, KCTD21,
TMEM42, SMARCC2, APOLD1, AFG1L, PLAA, ZDHHC23, CPLANE2, PPP1R12A, CLVS2, CDC34, LOXL3, DOK4, BMS1, FBXL7, C6orf89, VPS53, SESN1, FAU, BTBD8, DDB1, CIMAP1C, PSTPIP2, ALG1, MEPCE, APEX1,
FXN, PTGR3, MRPL36, C2CD3, SSBP3, C3orf70, LOC100130417, COPS8, MVK, GALE, SIRAL1, FER1L5, CAV1, ODAD3, PI4K2B, MEAF6, SP2, IFNAR1, DANCR, XGY2, AFG3L1P, VAPB, BNIP2, NDEL1, LOC285074,
EPHA5, SCLY, MESP1, URB2, TBC1D23, METTL4, POMT1, RAD51L3-RFFL, MAT2B, RPN1, KIF23, PSMC4, GAS2L1, PPY, MED23, WNT11, TST, ZFP14, MIR4323, ATP6V1A, VSNL1, SNORD105, TRIP13, POLM, MMADHC,
NAMPT, MIB1, WRNIP1, SCAF11, TAFA3, LINC01587, HSPB1, ATP7A, AP5Z1, PIK3R2, SLCO4A1, TRIM55, ACP2, C9orf163, YY1, EEF2K, ULK1, MAP3K14, GMCL1, CAMK2D, ARPC3, GUSBP15, SNHG6, ECPAS, L1CAM,
HELZ2, RPSAP52, SH2D5, PPP1R9B, PRAF2, NAA15, LRRC26, SLC22A4, ZNF362, ZNF146, FAM219B, DCAF1, TAF5L, C18ORF21, COL6A4P1, TSC22D1, MCIDAS, PPP2R2A, EMC2, SLC4A2, APBB1, TK2, TMEM167A, MKNK2, LRRC2,
IFT22, UNC79, CCDC159, CCDC13, FOXC1, TMEM132A, TMEM260, TMEM120B, USP5, EXOSC10, C1orf74, FAM174B, HIP1R, PNPT1, GDPD5, ZBTB49, MREG, RALGDS, PDK1, RNF6, SUV39H2, PSMD2, ABHD10, FAM3C, MIR423,
TMEM201, PDIA3, USP27X, MIR4690, HAUS2, ABI2, CTSV, BCL3, NECAP2, NKAIN1, PUS1, TIMP1, LAMC3, ZC3HAV1, ZFTRAF1, PTDSS1, TMEM191C, CCNE2, EEF1B2, MIR3134, TOP1MT, CCDC138, SMIM13, HNRNPDL, AK3,
AQP11, N4BP2, CDRT15P3, P2RX6, ARHGAP29, CARINH, MACROD1, UMPS, BCLAF1, MRPS35, RAB2A, ABHD5, NUFIP2, AAK1, TMEM259, CHAF1A, AHCY, ZFP36L2, MARCHF3, CEP295, CXorf38, RNF139, DNAJC10, SIRT3, TRIL,
STXBP2, SNAR-A11, NUP160, RPL3, TPH2, TPX2, PPP1R13L, SH3GL1, MTF2, KRT18, DDX24, FAR1, TRIM52, EXOC5, EFNA1, SAMD4A, H6PD, SLC71A2, B4GALT1, FKBP1B, CRELD1, PELP1, HS2ST1, LRRC47, GSK3B,
JPH1, IMPA2, RORA, ARL6IP1, INO80, FOXF2, SRRM2, CEP41, METAP1, CDC123, LAMTOR1, ANO10, FMNL2, SNAPC4, MECOM, STX18, CEP95, FRA10AC1, SEPTIN7P2, PLSCR3, TRIM4, NEIL1, TIGD1, DDN, LMF1,
WWC3, GABARAP, IPO9, PRH1-PRR4, CDH4, MAP2K3, TMEM80, AP2A1, GDF6, BTBD10, ZNF471, SLC9B1, TTC14, PSEN1, ABCA7, TRAPPC5, POC1B-GALNT4, FRAT1, DLAT, PLAU, ATF6B, ATOH8, GPR157, RAET1K, DAAM1,
EXT1, INTS3, PRKAR1A, MFSD6, SLFN11, LTBP3, MIR4469, UBR3, MUC1, TTC31, NEDD8-MDP1, EXOC2, NUP37, TXNDC5, B2M, ANKRD13C-DT, FDXR, DNAJC24, TPCN1, CDCA4, ATP9B, TOMM20, KANSL3, THOC6, ADCY5,
LOC100128398, SFT2D1, RPL5, TRIP6, MED15, STAU1, PTH2, SCARA5, COA5, TGFBRAP1, ZNF33A, TTLL13, PSMA5, CHCHD10, NAXE, CLIP2, HYCC2, FBXO42, FIMP1, CEP76, VPS39, BRI3BP, ARL2, STK35, IDE,
GEN1, CFAP36, CERS6, FBXO7, FBXO22, EIF4A2, IMPA1, MRFAP1, ZC3H10, RIC8B, PPP4R1L, MRPL22, UHMK1, PEX10, OTUD5, DUX4L4, PPP2R1B, RNF24, REXO4, SERPINB8, SNORD27, GGCT, ABHD14B, GDPD3, SACK1D,
ENOX1, CDV3, TADA2A, CBLL1, FBXW11, TBX15, UXT, MESD, TLE4, MIR365A, GTF2E1, ZFYVE26, HMGN5, SCAMP1, ADAM17, MRPL38, C22orf15, NAGA, VPS50, METTL9, PIP4K2A, RAB11FIP1, NCBP1, CH25H, XPO5,
ALK, ACAP3, ARHGEF39, PLD3, MIR210HG, NSD2, INPPL1, NUFIP1, UBA2, GFM2, DDI2, CNN2, PDIA5, TMEM184B, FAM20B, BLOC1S5-TXNDC5, NAT14, PTBP3, MYCL, PCYT1A, TIMM8A, ATP1A1-AS1, NUDT16, BPI, PPP2R3B,
TICAM1, DNAJA2, SHC3, TAX1BP1, GTF3C1, MIR125B2, FGF14-IT1, MYSM1, MFHAS1, ST3GAL3, HAP1, BPNT2, RPS21, SNAR-C5, RNF32, ADAM8, PRR34, SLC10A7, RUFY2, CSRNP1, SORBS1, ATG2B, MIR212, CHORDC1, HOMEZ,
SBK3, USP7, ABHD18, SNAP47, TMEM14A, EIF4EBP2, ACBD3, HMBS, DHX35, ATP5PF, NDUFA5, TRAF3IP2-AS1, PURG, HIVEP1, MIR3649, DRG2, ZNF266, NFKB2, UQCC1, BKGD, PIGK, ZNF318, ARHGEF1, IP6K1, SPTY2D1,
JAGN1, DR1, GSPT1, TUBB4B, EGR1, TSHZ3, HS3ST3A1, ARHGEF17, SPAG7, DTNA, COMMD3, AKAP11, BLZF1, B4GALNT1, RANBP2, RPS28, PHF7, HAUS6, ESF1, PSME1, ALDH4A1, MND1, DNPH1, SIDT2, ARMCX1,
FABP5P3, CIMAP1D, TGFB1, OR2L13, VWA1, MOSPD2, FBXL17, SPSB3, HSD17B10, LIG1, RUSC1, ACTR2, MSRB2, CNBP, TIMM10B, RHOU, WDR13, SLAIN1, CLVS1, HUWE1, DPY30, SNORD55, CNTNAP5, PHOSPHO1, SHFL,
SYNPO, CYS1, PRDM10-DT, PDCD2, HNMT, STK3, MTCP1, TMEM131, NECAB3, EPM2A, DHFR2, MIA3, MEGF9, SNX7, MGAT1, GPS2, PAN3-AS1, DBT, PRKX, SMAD2, SNX2, HSPA13, TRIP4, POLI, GPR160,
MAGI2-AS3, SMDT1, IMP4, HJURP, USO1, SNORD68, NACAD, ENTPD6, DNAL1, DUS1L, SELENON, ZNF252P, ZDHHC12, TMEM256-PLSCR3, MIR484, VIRMA, HNRNPA1L2, SNORD12C, FAM174C, ZNF133, PASK, CFDP1, RPRD1A, DALRD3, TMEM91,
FSTL3, BTG1, EIF4ENIF1, MLYCD, PIGG, RPL6, ZNF484, PISD, UQCR10, GPBP1, PILRB, SLC16A1, PPAN, ARID5A, GPR156, CPSF1, WDR5, SERPINI1, PRSS35, C6orf52, COA6, SOX8, NR0B1, MPHOSPH10, SLC50A1,
UBXN2B, FZD1, SRRM1, CDCA5, TRMT6, HARBI1, CPSF7, GKAP1, WNK2, RCN2, LONP1, DDX27, CLCN2, EN2, PPP4R2, GPT2, DNAH8, CFL1, NDUFA1, RBBP4, SNX14, POLE4, NPAT, GON7, GTF2H5,
AMOT, TOM1, SPOUT1, POLR1F, ARL6IP6, MDM2, ADAT2, MIR33B, SFXN2, EPHB1, PCSK4, ADAM10, UBE2G1, HOOK3, SPIN2B, ZCCHC7, ZC3H4, MTR, EEF2, STOX2, SNORD2, MYBBP1A, ERGIC1, RAD9B, SH2D2A,
C1GALT1, MRPL10, ZFYVE28, LYL1, TPMT, BTBD17, ITGB8, CA13, HOXD10, MIR2861, MLF1, LYPLAL1, SRRM3, XPNPEP2, NIFK, CAPZB, HOXD9, INSRR, CLN6, CCNA2, SEMA5B, LYSET, MIR3665, LINC00574, ZNF302,
PLEKHJ1, POLR2A, TBC1D10C, RIC1, BORCS8-MEF2B, SPC24, UBE2J2, TMUB2, BIN3, PDIK1L, DCAF5, H3-3B, RFC1, ZNF354B, SMARCD3, RNF26, YTHDC2, ANKRD37, RGS16, FBXL5, ZFP62, DYRK1A, MRPL30, MRPS12, ST3GAL5,
SORCS1, CTH, TRAPPC12, ANXA5, DTX4, SNAR-A6, RPL18A, DOCK3, PRPF3, MTX3, DDA1, SORBS3, NQO2, ZNF277, KLHL26, DICER1-AS1, DIP2B, DPYSL2, BRF1, NID1, RAB14, ATP5F1E, STT3B, RSBN1L, SLC45A4,
C12orf43, ADRA2B, MFSD11, TAF7, MRPL3, FJX1, C2CD5, CEBPE, YWHAH-AS1, TM9SF3, MACF1, RBM42, ARL6IP4, MRPL47, UBE2E1, CACTIN, ENDOG, FXR2, KDM1A, DCAF13, KAT2B, MGC2889, GPC6, ABCF2, ERRFI1,
PPP2R1A, APOL6, MIR124-2, MT2A, HTR5A, ZNF367, AUP1, GATA3, TRIM45, PHOSPHO2-KLHL23, CDKAL1, SCAI, SDHAP3, RILP, ARRDC1, RAB40B, SLC38A10, CRISPLD2, SLC7A5, ENC1, ENOSF1, ZNF195, HINT1, SAMD4B, SLC35G2,
TOP6BL, SOS1, LMNB2, RNFT2, BCKDK, TMED8, LOC100287015, POLE2, PRCP, COL6A2, ANKRA2, CDC26, PHLDA1, TTC16, CD248, COL1A2, MCEE, BABAM1, RNF168, AKAP5, USP49, PELI3, USP33, LRATD2, ZMIZ2,
ERGIC2, IQUB, HPS5, MTOR, WDR36, HSF1, MIR3184, GLTP, SLAIN2, AHR, GSDMD, THBS1, CEP152, RNF114, SLC31A2, GARIN5A, IGF2R, LOX, MIR3124, SCN8A, ADCY9, CHPF, TSEN54, LTBR, SERTAD4-AS1,
STK24, FNBP1, ALX1, SACM1L, RUBCN, DCTN2, DFFA, CEP57L1, MIGA1, NUSAP1, CHTF18, CFAP210, MIEF1, PLEC, WDR47, HADHA, GPATCH8, CSNK1E, STAG3L3, LOC728175, KBTBD11, FAM66C, C11orf91, AGPS, MMP17,
TYK2, VEGFA, ACTR6, MMP2, CDK11B, ZNF525, RNF187, KTN1, ARL2-SNX15, PPM1L, CIZ1, ABI3, HAPSTR1, MGC72080, VPS37A, IDH3A, GAS1, TTLL12, ANKRD19P, GXYLT2, STPG1, ATF1, NUP188, RPS27, SUGCT,
ANXA6, BAG4, C1orf50, LOC100132891, CXADR, CHKA, CNTNAP2, EXOSC9, SNX4, PSMC1, SLC33A2, GPAM, CDK8, SAR1A, EBF2, CHKB, RAB8A, NETO1, PEX19, SDK2, ARMH3, KCTD6, APRT, TTC9C, RPS23,
WDTC1, PRRT4, DIAPH3, SLC9D1, B3GAT3, YWHAB, RHOC, SHF, NEURL2, FARP2, EPS8L2, MXD3, EEF1AKMT3, MALT1, RABL2A, ATP13A1, PIP4K2C, SLITRK5, CCNO, VPS36, JOSD2, RUNX3, SLC36A4, THOC5, KIAA0319L,
RDH14, MOCS1, NAA10, TBX3, HSPBP1, TMEM219, LDB1, RNPEPL1, ATP2B4, NBEAL1, C1QBP, SELENOM, NUP107, ABHD17A, PHAF1, GSTM3, ABRAXAS1, MFN2, DDX41, DNAAF11, SDHAP2, PAIP1, LOC441242, PPP6R2, BCAS3,
HOXC5, MST1, GPX8, TTC23, PEX11B, B3GLCT, GOLGA3, SRCIN1, ZNF395, PWWP2A, HGSNAT, TNRC6B, SUCO, DYNC1I2, GTF3C2, TMEM161B, FRY, SPEF2, H1-2, RCOR3, BRINP1, POLR2K, LRP3, TTPA, WNT7B,
SGO1, YARS1, LMAN1, EHD2, FNBP4, ICAM5, RNASEH2A, ANKRD50, LMF2, RALY, SRP9, BCAP31, IFTAP, GTF2A2, RDH11, ASF1B, CEP250, SLITRK1, GEMIN5, NFIL3, PBK, LGMN, KCTD15, KIF4A, CBFA2T2,
SCGB1C1, PATL1, TSSK6, HABP4, ARL17A, RAPGEF6, TAF4, SMIM14, HPCAL4, DYNC2I1, SDR39U1, IGF2BP3, IQCH, ADD1, KCNJ4, FEZ1, ANAPC5, FGF9, EML2, GPR107, PI4K2A, SCAF1, NOL4L, VIM, FADS3,
IMMT, ALG9, ATP5F1C, AP1G1, CEBPB, ARRDC4, MRPS23, TESK2, DGCR8, FAM3A, SYCE2, DMAC1, TGS1, SNORD26, LYN, TMEM150A, MIR17HG, GGCX, NUDT12, ARAF, S100B, OPRM1, SARAF, DYNLT1, SLC25A38,
PPT1, MTERF4, SETDB2, MIOS, FPGT-TNNI3K, ZBED5, KLC1, CDCA8, LINC01816, TSNAX, TMEM198, DARS1, SOX13, ACOX1, TOMM34, CELF6, ALG11, CCNG2, IRF2BP1, GOT1L1, RB1CC1, GADD45GIP1, BTAF1, TIMM21, C22orf39,
TMX3, PDE1B, MIR658, BCL6B, SURF6, RAB43, RECQL5, LARP4, MAPK6, HYAL2, GMEB2, GCN1, ZDHHC4, DHX15, MTG2, TIMM9, TMED9, TMEM60, ARRB1, TCEANC2, C8orf44-SGK3, TTI2, NDUFA13, DVL2, ANXA2,
RABAC1, CDC37L1, SNORD88A, WDFY1, PPFIA3, RPA2, PMM1, NSD3, NPAS4, GNPNAT1, SMARCD1, USF2, ARHGEF25, PDZRN3, POFUT3, SLC43A1, UNC80, SNX27, RGS10, CDKN2B-AS1, CLCC1, AHI1, HES7, SMPDL3A, CLIC4,
RPL39L, CAST, PIGM, DYNLT4, INF2, LOC100288181, NAA20, BARHL1, PCCB, NOTCH2, SLC25A40, CYBRD1, CHRNA2, CTTNBP2NL, NAAA, FAM181B, CALR, SCMH1, RWDD2A, SUPT20H, EPN2, ETHE1, SMARCAD1, ANKLE1, DOCK11,
SULF2, KLLN, ARID4B, MIR4737, TCF12, UBE3D, C16orf86, SMURF2, TMEM143, CNTFR, SNORA9, KIF22, C2orf76, CDK7, ANAPC13, CPEB3, USP24, ZNF23, GGH, NDUFAF1, TOR2A, MIR1260B, HNRNPL, SPOP, ANKFY1,
SH3YL1, PRKACA, SCARF1, ABCC10, TMEM102, RPL10, DPM3, SERHL2, MAK, OSBPL9, PKD1, UBAP2L, ZNF524, NINJ1, PCNP, DACH1, PTCD3, EBAG9, NAF1, SPIN4, RBM4, UBE2S, DDX49, MIR4716, STX16-NPEPL1,
ARNT, IP6K2, HDLBP, SLC66A2, ZBTB7B, PPIC, SELENOS, EYA1, UBE2I, FURIN, PPP1R8, CDC42BPA, EIF5B, HFM1, ARF5, TLCD3A, PRADC1, CDCA7, ARID2, CENPH, SSRP1, NCAPG, ZBTB2, LINC00115, ZFP36,
GTF2H3, IPO4, PIP5KL1, SHPK, RASGRP1, TIGD6, CCT2, VCPKMT, HGH1, KLHL8, CPD, RABGAP1, CFH, PFAS, ODF2L, ABR, PHF20L1, KLF6, MIR4687, ZCCHC24, OXR1, NIN, ZBTB5, NSUN5, VANGL1,
LY6K, HNRNPA0, TPI1, PLA2G12A, HTR7P1, PCGF2, NUP85, SCCPDH, MORC2, SGSH, RIMS2, BCL2, ACVR1, CHMP1A, MALSU1, H4C5, AGO2, RAB6A, SLC71A1, MSRA, RWDD4, LSM6, ELMOD3, ZNF2, PITPNM1,
LOC256880, FADS1, RBM18, NRARP, NAXD, HIBCH, GMIP, MANEAL, LAGE3, PTMS, RAB9A, ADISSP, PSMA4, GRB2, DNAI4, TNNC1, ENO3, PCDHAC1, LIN37, PCBP2, SMIM12, FLVCR1, NR1D1, KDM6B, HIF1AN,
TXNDC15, PROSER1, POLR1B, LTA4H, KIF11, ATP5MC1, MIR1538, IST1, HDGF, SETD1A, MUM1, SPTSSA, LSM11, ANKZF1, RAB1A, MERTK, GLYR1, KIF3A, KATNA1, KMT2D, WEE1, TIMM17B, KBTBD3, GTPBP8, ITGA4,
RUFY3, SLC31A1, LTN1, ETV1, DAP, FST, COG1, BORCS5, GSTM2, RRP8, SIKE1, MAP2K1, RAD1, CHERP, IFT88, PLSCR4, MRPL48, MKLN1, NME7, GCHFR, CCDC83, DAPK2, NUDCD2, ARF6, IL6ST,
ADAMTS5, EIF3E, ZNF354A, CSTB, FNIP1, NEURL3, DGCR2, AHCYL2, PARD6A, TSR1, PFKM, ANKRD36BP2, PDIA6, KCNB1, COASY, MRPL49, ZC3H3, ETV5, NRN1, ERI3, FAM114A1, ZCRB1, KIAA1143, CMC1, AQR,
ZNF385D, IGF2-AS, HSPB6, DDX42, TENT5A, BPNT1, SCYL2, DNAJC13, ODAD1, JUN, SDAD1, SRFBP1, SPHK1, ZNF233, ATXN7L3B, PLS3, LOC100132352, TRA2A, MRPL32, RMP64, ACTL10, CFAP410, HOXC4, RAP1A, RNF41,
CCNDBP1, SLC6A15, NOSIP, PBLD, PPID, PAN3, MIR4707, ZFAND2A, CENPF, ACTL6A, PDHA1, SERTAD2, LOC100505658, SCN3B, CNNM2, ITPK1-AS1, DPYSL3, MPHOSPH6, RRP1, HMGB1, UQCC2, SEC22A, DAD1, MICOS13, TSNAX-DISC1,
CACNA1C, UIMC1, PLD5, ZNF207, PEPD, R3HCC1, RGS9BP, BTF3L4, SPACA9, ZNF100, SMN1, NRDC, DUSP19, VMP1, MIER2, WDR82, RPAIN, LINC00652, ARRDC1-AS1, EPHA3, BEX4, NDC1, DIDO1, LYAR, CUL5,
LOC257396, MIR199A2, SF3B1, SDHAP1, TRIM3, GAS2, IDH1, PRR14L, PTGFRN, EMILIN1, MRPL20, NNMT, INO80B-WBP1, MIR4655, STIM2, CHD7, MAPKAP1, STIL, FUS, FLJ37035, LZTFL1, CYTH3, RBM20, LOC439994, PLEKHA8P1,
PUM1, PIAS3, CCZ1B, CNDP2, SLC9A7, TRIM28, ATP6V1F, CCDC22, CD300LG, CHD3, AZIN1, ZFYVE9, COPS5, ITM2C, MIR611, ZNF417, GAPDH, DOP1A, NTSR2, CLEC16A, GNAL, CARMIL2, COMT, PPP1R12C, TMEM231,
PAFAH1B2, KCNC4, KDM4D, PCSK6, COMMD9, CIB1, SHPRH, RMDN3, SLC35G1, EAF2, RANBP9, ACTRT3, LOC728323, COPA, ZCWPW1, RSPH3, PDE7A, CDS2, KAZALD1, SMAD5-AS1, NBPF10, THSD7A, LOC284950, DENND2B, PTPN13,
ACAD11, POLD3, TRIM59, PHC1, CLIP4, FBXO36, TRIP11, LINC00526, DNAH7, ZFP36L1, PEF1, ATP6V1G1, TPR, HMGXB3, NOMO3, CLN8, ARHGEF35, AANAT, GANC, PGGHG, RTL8B, H4C15, C4orf36, SHARPIN, NABP2,
RASSF2, NCR3LG1, PARP14, FASTKD5, GPHRB, RPL13AP5, TMEM41B, NCDN, ZNF160, HPCAL1, SLC39A10, ZBTB24, LHFPL2, COMMD5, YTHDF2, MCMBP, FAM89A, TRIM66, PVT1, MTMR4, SNRPE, HCN2, PTPN2, ERBB2, METAP2,
PTK7, KCMF1, HOXC10, LUZP2, MTMR14, SNAR-A12, MIR4665, TAF11, C8orf44, SIAH1, SNAR-A4, BCHE, KLHL21, RPN2, SYDE2, CACYBP, NFKBIL1, COL1A1, ABCB9, MRPL45P2, RBBP6, RSPH1, EIF1, SSR1, PAM,
YTHDF3, ARFIP2, PPM1M, PPIL6, NPHP1, TLCD4-RWDD3, SLC35E1, LRCH1, TCAIM, NT5C2, GRINA, C19orf73, BIVM, TENM4, LOC647323, SNX15, TMEM38A, SWAP70, PVRIG, MIR3180-4, B3GNT4, VASH1, BCL2L11, SLC9A1, RBM14,
DNAJC25, S100A10, MCM3AP-AS1, GUSBP2, HROB, WARS1, LOC100126784, NGB, TP53RK, HTRA2, LOC728730, SNORD83B, ICOSLG, SMIM7, ITFG2, TCEA1, SESN2, ARCN1, ABCE1, XRCC5, FAF1, HACL2, LOC100507351, BTBD2, ASAH1,
STX8, ANKEF1, ALAD, RPRD1B, SNX3, RPS14, PRSS27, EIF2S2, PHF11, PPP6C, SCX, NT5C, FH, NOX5, LACTB, NAPB, CAPN5, NUF2, LOC389906, PLXDC1, RFESD, PLEKHA8, ULK2, HSPG2, ZMIZ1,
C1QL4, ANAPC1, MAPRE2, GON4L, FLNB, RASGEF1B, SENP2, LOC100506990, SCAF4, ATP23, DYNLT2, TMEM144, CEP83, BIN1, PRXL2A, ATP8B3, HERC5, CPSF3, PDE7B, MIR4449, CRKL, OXSM, SERINC5, NKTR, ANGEL2,
FOXN2, SGTB, BPTF, CHST14, UGT1A5, DNPEP, TMCC1, MIR661, TBC1D17, COQ6, SNX19, RHOBTB3, LIMK1, PEX11G, DAB2, METTL18, R3HDM1, MIB2, ACBD5, MTFR1L, SERINC4, GNB4, SAMD14, ANKRD36, C1orf220,
INSIG1, STIM1, RPL35A, PDE4A, MRPS26, GLB1L, MIR4523, CA5BP1, OSR2, PREB, MAP6D1, TRAPPC14, MIR4519, SSH1, MRPS10, PFKL, PRKAR1B, LOC100129361, HTT-AS, PPP1CB, MKS1, TUBB4A, ANAPC4, RAB11FIP3, NSMCE1,
OLFM1, DESI2, C11orf68, SV2C, KCNQ5, PRKCI, GAR1, ANKRD52, DHRS12, KIAA0586, CPLANE1, MST1P2, RNFT1, SNRK, N4BP2L2, PEX3, MYG1, ENTR1, B4GALT5, TTLL11, SHLD1, U2AF1L4, MIR3913-2, TTC27, KLF12

Link: http://www.ncbi.nlm.nih.gov/gene/93986
